MP:0004086 absent heartbeat
Mus musculus, Enrichr library MGI Mammalian Phenotype 2017

Set type: genes associated with a phenotype

Genes (26):
Arid1a Csnk2a1 Cxadr Egfl7 Elp1 Eng Etv2 F2r Fhod3 Foxo1 Kat7 Myo18a Pik3c2a Pinx1 Ptk2 Ryr2 Slc8a1 Sp4 Sufu Tbx4 Tmed2 Tmem100 Tmod1 Tnnt2 Ttn
Wasl
